Organism: Bos taurus
Source: Gene Ontology annotations
Aspect: molecular function
Evidence codes: IEA electronic annotation

Genes annotated directly (2):
- AGTR1: enables, IEA
- ACE (angiotensin I converting enzyme): enables, IEA

GO term: bradykinin receptor binding
Binding to a bradykinin receptor.
Identifier: GO:0031711
Parent terms: is a G protein-coupled receptor binding
